Organism: Mus musculus
Source: Gene Ontology annotations
Aspect: molecular function
Evidence codes: ISO sequence orthology; ISS sequence or structural similarity

Genes annotated directly (2):
- Celf4 (CUGBP, Elav-like family member 4): enables, ISS
- Celf1 (CUGBP, Elav-like family member 1): enables, ISS; ISO

GO term: BRE binding
Binding to a BRE RNA element (Bruno response element).
Identifier: GO:0042835
Parent terms: is a RNA binding
